# RFT1

Organism: Homo sapiens
Source: Harmonizome dataset InterPro Predicted Protein Domain Annotations
Set type: protein domain
Association: protein-protein domain associations by sequence similarity to domain signatures
Measurement: association by computational motif search

RFT1 homolog (S. cerevisiae). This gene encodes an enzyme which catalyzes the translocation of the Man(5)GlcNAc (2)-PP-Dol intermediate from the cytoplasmic to the luminal side of the endoplasmic reticulum membrane in the pathway for the N-glycosylation of proteins. Mutations in this gene are associated with congenital disorder of glycosylation type In.[provided by RefSeq, Dec 2008] (NCBI Entrez Gene Database, 91869)

Genes (1):
- RFT1 (RFT1 glycolipid translocator homolog)

Link: https://www.ebi.ac.uk/interpro/entry/IPR007594
